# regulation of cholesterol metabolic process

Organism: Mus musculus
Source: Gene Ontology annotations
Aspect: biological process
Evidence codes: IBA biological aspect of ancestor; IEA electronic annotation; IGI genetic interaction; IMP mutant phenotype; ISO sequence orthology; ISS sequence or structural similarity

Any process that modulates the rate, frequency, or extent of cholesterol metabolism, the chemical reactions and pathways involving cholesterol, cholest-5-en-3 beta-ol, the principal sterol of vertebrates and the precursor of many steroids, including bile acids and steroid hormones.

Genes annotated directly (15):
- Abcg1 (ATP binding cassette subfamily G member 1): involved in, IMP PMID:16556852
- Acadl (acyl-Coenzyme A dehydrogenase, long-chain): involved in, IMP PMID:15639194
- Acadvl (acyl-Coenzyme A dehydrogenase, very long chain): involved in, IMP PMID:15639194
- Apoe (apolipoprotein E): involved in, IEA; ISO
- Arv1 (ARV1 homolog, fatty acid homeostasis modulator): acts upstream of or within, IMP PMID:20663892 | involved in, ISS; IEA; ISO
- Dgat2 (diacylglycerol O-acyltransferase 2): involved in, ISO; IEA
- Dgkq (diacylglycerol kinase, theta): involved in, IEA; ISO
- Ephx2 (epoxide hydrolase 2, cytoplasmic): involved in, IMP PMID:18974052; IEA; ISO
- Fmo5 (flavin containing monooxygenase 5): involved in, IMP PMID:26049045
- Gnb3 (guanine nucleotide binding protein (G protein), beta 3): involved in, IEA; ISO
- Ldlr (low density lipoprotein receptor): involved in, IGI with UniProtKB:P02649 (occurs in blood plasma; part of response to caloric restriction) PMID:24412220
- Lmf1 (lipase maturation factor 1): acts upstream of or within, IMP PMID:6857276
- Serpina12 (serine (or cysteine) peptidase inhibitor, clade A (alpha-1 antiproteinase, antitrypsin), member 12): acts upstream of or within, IMP PMID:22837305
- Thrb (thyroid hormone receptor beta): involved in, ISO
- Ttc39b (tetratricopeptide repeat domain 39B): involved in, IMP PMID:27383786; IBA

Further genes annotated to more specific terms (43):
Abcg4, Agt, Agtr1a, Agtr1b, Akt1, Apoa1, Apob, Aqp8, Ces1a, Ces1e, Ces1f, Ces1g, Ch25h, Chlsn, Cyp7a1, Dhcr7, Erlin1, Erlin2, Fdps, Fgf1, Gnai1, Gpr146, Idi2, Insig1, Insig2,
Kpnb1, Lpcat3, Mapk1, Marchf6, Mbtps1, Mbtps2, Npy1r, Paqr3, Pck1, Pex2, Prkaca, Qki, Scap, Scp2, Sec14l2, Srebf1, Srebf2, Stard4

Identifier: GO:0090181
Parent terms: is a regulation of steroid metabolic process; is a regulation of small molecule metabolic process
Regulates: regulates cholesterol metabolic process
Child terms with annotated genes: regulation of cholesterol biosynthetic process (35); positive regulation of cholesterol metabolic process (35); negative regulation of cholesterol metabolic process (8)
